# Fibroblast, Endometrium, Endometrial Cancer

Organism: Homo sapiens
Source: CellMarker 2.0
Tissue: Endometrium
Condition: Endometrial Cancer

Marker genes (3):
- COL1A1 (collagen type I alpha 1 chain): experiment (PMID 34233737)
- COL1A2 (collagen type I alpha 2 chain): experiment (PMID 34233737)
- COL3A1 (collagen type III alpha 1 chain): experiment (PMID 34233737)

Cell Ontology: CL:0000057
Papers: Single-cell transcriptomic analysis of endometriosis provides insights into fibroblast fates and immune cell heterogeneity. Cell & bioscience 2021 (PMID 34233737)
